Organism: Homo sapiens
Source: miEAA, GO Annotations indirect mature

microRNAs (2):
hsa-let-7e-5p hsa-miR-335-5p

microRNA set: somatostatin receptor binding (GO:0031877)
